GO term: positive regulation of lipid metabolic process
Species: Bos taurus
Database: Gene Ontology annotations
Description: Any process that activates or increases the frequency, rate or extent of the chemical reactions and pathways involving lipids.
Identifier: GO:0045834
Synonyms: positive regulation of lipid metabolism; up regulation of lipid metabolic process; up-regulation of lipid metabolic process; upregulation of lipid metabolic process
Parent terms: is a positive regulation of metabolic process; is a regulation of lipid metabolic process
Regulates: positively regulates lipid metabolic process
Child terms with annotated genes: positive regulation of fatty acid metabolic process (25); positive regulation of steroid metabolic process (19); positive regulation of lipid biosynthetic process (63); positive regulation of lipid catabolic process (20); positive regulation of triglyceride metabolic process (21); positive regulation of phospholipid metabolic process (11)
Aspect: biological process
Evidence codes: IEA electronic annotation

Genes annotated directly (1):
- DISP3 (dispatched RND transporter family member 3): involved in, IEA

Further genes annotated to more specific terms (82):
APOA5, LEP, ABCD2, MLXIPL, CHP1, HTR2B, GH1, CGA, LDLR, DAGLB, HTR2A, APOA4, PAQR3, IFNG, SCARB1, NR1H3, PRKACA, PTGS2, LPGAT1, APOE, FSHB, SCT, DGKH, ABHD5, CREB1,
KAT5, LOC100126230, CNEP1R1, TNF, MBTPS2, GDF15, PLA2G3, KAT2B, SREBF1, SIRT2, SLC45A3, IRS1, GPLD1, MTOR, BMP6, ABHD6, FAM120A, MIR29B-2, SCAP, APOA1, CD74, FGF1, IL1B, CSN1S1, ENPP7,
APOC2, SIRT4, APOH, KLHL25, PLIN5, PPARG, PNPLA2, SREBF2, ADRB3, MTLN, ACSL3, SPATA18, SIRT3, PCK1, SPHK2, GNAI1, IRS2, PLCH2, WNT4, NR1D1, TWIST1, PLA2G6, AKT1, SLC27A1, APOA2,
NR1H4, RETN, CREBL2, PRKCD, ADIPOQ, PRL, CTDNEP1
